negative regulation of smooth muscle cell chemotaxis
Homo sapiens, Gene Ontology annotations

Any process that stops, prevents, or reduces the frequency, rate, or extent of smooth muscle cell chemotaxis.

Identifier: GO:0071672
Synonyms: down regulation of smooth muscle cell chemotaxis; down-regulation of smooth muscle cell chemotaxis; downregulation of smooth muscle cell chemotaxis
Parent terms: is a negative regulation of smooth muscle cell migration; is a negative regulation of chemotaxis; is a regulation of smooth muscle cell chemotaxis
Regulates: negatively regulates smooth muscle cell chemotaxis
Aspect: biological process
Evidence codes: IDA direct assay; IEA electronic annotation; IMP mutant phenotype

Genes annotated directly (5):
- AIF1 (allograft inflammatory factor 1): involved in, IDA (occurs in vascular associated smooth muscle cell) PMID:22116621
- CORO1B (coronin 1B): involved in, IMP (occurs in vascular associated smooth muscle cell) PMID:22619279
- GSTP1 (glutathione S-transferase pi 1): involved in, IEA
- MIR34A (microRNA 34a): involved in, IDA (results in movement of vascular associated smooth muscle cell; occurs in aorta) PMID:26493107
- SLIT2 (slit guidance ligand 2): involved in, IDA PMID:16439689
